Disease: Blurred vision
Species: Homo sapiens
Database: DisGeNET, all sources
UMLS: C0344232
Class: Finding

Score 0.1 to 0.3 (28):
ABCA1, APOA1, ATP1A2, CLCNKB, COL4A1, DBH, HLA-A, HLA-DRB1, KCNA1, TACSTD2, MAPT, MT-ATP6, MT-CO1, MT-CO3, MT-CYB, MT-ND1, MT-ND2, MT-ND4, MT-ND4L, MT-ND5, MT-ND6, NDUFS2, PRPH2, RHO, SCN9A,
SLC12A3, NOP56, NLRP3
